Organism: Homo sapiens
Source: Harmonizome dataset GAD Gene-Disease Associations
Set type: disease
Association: gene-disease associations curated from genetic association studies
Measurement: genetic association by data aggregation from genome-wide association and other genetic association studies

Genes (9):
ABCA1, APOB, APOE, CETP, HMGCR, LDLR, LIPC, LPL, PCSK9

Set: fluvastatin induced cholesterol changes
disease cluster belonging to disease group pharmacogenomic (Genetic Association Database)
